Regulon: AT2G20110 binding targets (part 1 of 3)
Species: Arabidopsis thaliana
Database: Plant Cistrome DAP-seq (O'Malley et al. 2016)
Family: CPP
Product: Tesmin/TSO1-like CXC domain-containing protein
GEO sample: GSM1925272
Assay: DAP-seq on PCR-amplified, unmethylated leaf genomic DNA
Peaks: 23996
Target rule: peak summit from 1,000 bp upstream to 200 bp downstream of the gene start

Genes with a peak near their start (8211):
AT2G34890, AT5G43910, LCR16, AT3G45252, ATH13, AT3G44718, AT1G62510, AT4G02550, AT4G31450, AT4G30150, AT1G33770, AT1G67300, M17, AT4G34090, AT1G52110, SDG37, PP2-A4, KCS17, AT4G03038, TBL1, AT3G27250, UCP5, RSH3, AT3G17570, AT2G17010,
AT5G51260, AT3G46710, AT5G46874, TBL23, AT3G07115, FAR8, AT1G52730, AT1G63480, MLO9, TAF11b, 3xHMG-box2, AT1G63190, AT1G35780, AT1G25230, AT5G41920, GLYI8, LRE, CSLG1, AT1G49050, AT5G39080, OTLD1, MDHAR, AT2G37020, AT2G04220, AT4G14000,
AT5G10370, MRL7, AT3G24615, HSP81-3, AT1G47470, AT1G68730, AT4G03811, AT5G11430, AT5G52280, AT1G21660, AT1G33230, GEA6, ECT10, AT3G28510, NEDD1, AT3G44820, AT3G07200, AT5G25280, AT5G52740, AT4G11680, AT2G03560, ABCG22, EXGT-A3, AT1G06620, AT5G61510,
AT2G15760, AGL57, ATA27, MIR169d, AT1G08940, AT3G49115, AT5G06050, AT3G51950, AT3G49300, AT4G38500, PBS3, AT5G44260, CRK39, ERF4, AT5G03920, AT5G15220, PME7, AT4G05540, AT3G32940, AT2G05765, STS, LysoPL2, AT5G57010, AT3G03620, AT1G74820,
AT5G53480, MIR166e, AT5G60330, AT2G43580, AT5G37900, AT5G18140, AT4G27240, AT4G13990, CYS2, AT4G10700, VIN3, ABCG24, NEK6, AT3G58110, AT2G42100, AT5G60580, AT3G42728, AT2G23067, AT2G47540, AT3G57160, ICE1, AT1G71140, AT5G47980, AT4G36750, EMB3142,
CYP71B11, AT5G20165, AT5G08505, AT3G11880, AT3G22260, GALS1, AT4G26630, AT1G24220, AT2G15000, AT3G26070, AT1G07930, NAC064, FIP37, AT2G43420, GulLO1, HOL1, AT5G37050, AT1G27100, AT4G17140, AT1G77660, AT5G22890, AT3G56880, AT4G36980, CYP89A2, TRFL1,
WRKY67, FLA16, AT3G33187, TK1a, AT4G07390, AT3G10890, ROPGEF13, CASP, AT5G25930, AT4G01210, AT5G03370, PDX1.2, AT2G04700, AT1G30060, AT4G11310, AT1G68940, AT3G62190, AT5G13950, NCLPP7, AT5G37940, TIM23-1, MKS1, FY, AT2G13363, AT1G50040,
GAMMA CA2, AT1G69450, AT4G08530, AT1G61150, GILT, LCR37, AT1G66940, AT4G39970, UGT72E3, AT4G24610, AT2G07120, AT3G46140, AT5G47300, AT1G72590, AT3G24700, AT5G63150, AT2G18630, XTH16, AT4G08460, AT3G49910, LOG6, AT4G08520, CER10, AT1G59970, AT2G03510,
AT1G55690, AT1G11630, AT3G43833, AT2G25460, AT4G02170, CYP96A15, AT2G24670, AT2G22340, AT3G11600, UBA1A, ABCC13, ATPK7, AT1G52490, CYP94D1, AT1G77580, ECT9, LCB2, AT2G04034, AT1G20070, AT1G10650, GulLO2, AT2G37290, AT5G05530, SEC6, IQD29,
AT1G24620, AT5G11080, AT4G17070, AT1G60890, AT2G28401, BRCC36A, AT5G62400, GTR1, AT3G58000, LCR33, AT1G68440, AT1G05520, GPX1, AT3G19360, AT3G09975, AT4G17215, RHL41, AT4G37920, AT5G07330, AT5G34905, PIRL6, IRT2, ABI1, AT3G09000, AT1G28375,
AT2G31560, AT2G38300, AT1G19130, HMT-1, FUT9, LUH, AT3G26250, AT4G15720, EXLA1, AT2G35680, AT5G39460, ATCHR12, AT1G65500, AT2G23070, CYP89A9, AT4G05490, AT1G26798, AT1G72500, AT5G45120, AT3G15470, MKK3, JAZ12, AT2G46320, AT5G47229, FLP,
AGP16, FRD3, MYB95, BZIP27, AT1G26773, AT3G49770, MPK14, AT1G20690, AT2G04540, AT5G18245, MYB65, AT3G21980, SAC51, IPP1, AT4G22265, AT1G56140, EML2, AT5G65925, CRK38, AT1G61030, AT5G35405, AT2G07213, AT5G27330, AT3G54310, AT5G56310,
AT5G24200, AT2G23900, AT1G61105, ATP5, AT5G50330, AT2G28150, OS9, SAC3C, AT2G24970, AT5G42957, AT3G18280, PUR7, AT3G44140, AT5G45700, PBL1, CLE27, HCF243, DER1, AT3G05905, AT1G20920, BARS1, AT5G42530, AT5G48570, AT5G04320, AT3G49370,
PRSL1, AT5G44570, PRT1, AT4G18422, AT5G39910, NF-YA7, GIP1, AT5G35160, XGD1, CYP79B3, AT1G49420, CDPK2, LAC7, CHLI2, AT2G25950, ATK2, PG2, PAP29, WRKY38, CCOAMT, AT3G24190, AT2G01250, BPM2, TBL2, LCR12,
AT5G45640, SOS2, FLN2, AT2G16930, AT3G28940, CNGC8, AT1G20816, AT1G32780, AT5G09460, AT3G32040, AT2G38255, AT1G05170, AT1G26880, AT1G38131, AT4G10910, AT5G06270, AT1G48360, AGP41, AT1G48190, AT2G42670, AT5G45500, PPR2, IQD13, AT5G51845, AT5G56260,
IRE1-1, DOF4.7, AT5G53930, AT5G58370, FAR6, TT2, AT1G43770, AT5G43790, AT5G12340, COX19-2, AT1G05540, TAF5, AT1G28000, AT4G09190, AT1G43610, AT1G51350, AT4G12405, AT1G12660, AT2G36885, RCY1, AT3G04130, LSM1A, AT3G10190, AT5G22608, AT3G16780,
AT5G10950, AT4G11655, ROPGEF7, AT3G22750, AT4G39790, AT2G04063, AT4G32560, XLG3, AT3G07350, GTB1, DRP5A, EBF2, AT3G44430, ECT8, AT1G04030, AT4G22758, ABCG2, GAI, CLC-F, AT4G13620, AT3G28990, AT1G37000, AT1G27160, CRK40, AT1G13607,
iqd9, ABCG25, UVH1, WRKY31, AT4G34500, AT5G18037, AT2G28400, AT3G51980, AMT1;2, AT4G03100, ARI1, AT1G33820, AT2G02160, KRP2, AT3G24510, SWEET2, DGR2, AT1G34200, LCR31, AT4G14315, AT3G21100, AT2G25800, AT1G27220, AT2G03410, EMB1586,
SUFE2, UTR6, CYP89A7, AT5G46490, SCRL13, AT2G21655, AT3G23171, AT5G20560, AT3G51130, HCD1, PI-4KBETA2, AT2G39650, AT4G35720, NRT1.8, ADSS, AT1G26390, AT1G56210, AT3G42770, BGLU44, MYB115, AT5G59770, AT1G24200, CAM3, AT1G67570, AT2G25430,
AT5G47160, AT2G17680, EIF3B-2, AT1G66450, VP2, AT1G54410, AT3G01435, AT5G20390, AT3G51120, SEOa, AT1G29000, AT4G04790, AT2G01023, AT5G51170, AT2G03250, AT1G63170, AT3G47490, DEG14, CDG1, AT2G01740, EXPA4, AT1G61475, AT5G18420, AT2G13550, MBF1A,
FANCM, NRT1.5, AT3G29070, PDF1A, AT1G58320, AT3G55665, AT5G14990, AT3G14240, AT1G44890, BGLU28, AT5G22170, SAC8, AT1G29640, AT3G22022, AT1G09625, AT5G12150, AT1G80470, AT5G03660, AT5G44550, AT4G28460, AT3G09280, UGT71C1, AT3G18770, AT1G04290, AT4G33060,
UBP13, AT5G35510, AT5G57100, AT1G48040, STN8, TUA2, AT1G64355, AT1G36320, AT5G49780, NodGS, AT3G29410, LAF1, SCD1, AT4G19670, CRLK1, AT1G76065, CAT3, AT1G61060, AT5G39770, AT2G18162, EMB3012, AT1G24310, AT5G38130, AT1G65900, FBR12,
AT5G22875, AT4G21660, AT5G63900, AT1G75400, AT3G43960, AT1G01210, AT1G60545, AT3G51010, RTFL14, AT5G27870, LCR39, AT3G25190, AT5G08391, HDA9, AT3G58450, AGL34, AT3G45310, BZIP9, AT5G42146, ORP1C, ARI16, GAD3, PHR2, AT1G55220, BBX29,
AT1G16360, ZFN3, MOM, AT3G22275, AT1G63210, AT5G09345, PRA1.G2, AT4G39700, TIFY10B, AT5G49250, MEE11, AT4G34330, NIP1;2, TBL12, AGL90, PR1, AT1G78840, AT5G64855, PE11, AT5G35170, AT2G46060, AT2G15580, AT2G03290, DCP1, CRY3,
AT5G12100, AT1G69480, emb1138, AGO2, AT5G20950, AT1G62790, LCR40, DFD, XRN2, AT1G33055, AT5G21110, MP, AT3G50050, AT1G77520, PLC9, TBP1, cPT9, AT5G63170, AT2G31218, AT1G71970, AT5G67340, AT5G56770, AT5G17350, NAC095, AAPT2,
AT1G51310, GLIP1, EIF2 ALPHA, AT1G77682, PGSIP4, AT4G26288, AT5G56452, AT5G09463, AT5G44250, AT3G53050, ASE1, AGL55, AT5G58150, AT3G19940, AT2G41730, UMAMIT46, AT4G15820, AT1G47540, AT5G22600, PAE2, HVA22E, AT5G16030, AT3G27930, AT1G52310, BIA1,
AT5G35830, AT4G27390, PMAT1, AT4G29980, NET1A, AT4G17718, NAC010, AT2G27590, AT2G11271, AT5G40140, GATL10, EOL1, AT4G35710, AT2G28330, AT4G08949, AT1G64235, AT3G07820, AT5G63710, AT5G35995, AT4G33110, RLP53, AT5G40150, AT3G20590, AT2G28020, AT2G28080,
TRN1, FIP1, AT5G45540, AT2G36792, AT1G50450, AT3G10974, AT3G43540, LCR24, AT5G02690, AT5G55508, AT2G34800, AT1G69420, AT3G10820, AT5G50423, AT5G21060, ACP3, SYN4, AT5G60760, AT4G12650, AT3G07440, AT5G38378, NIT2, AT3G15260, SCPL9, AT1G70380,
MAPKKK15, GRF8, AT5G04170, AT5G09461, AT4G12170, AT2G42760, AT1G30790, AT2G42420, AT2G32760, AT3G05260, AT2G39210, CYCP4;2, P5CS2, LCR83, AT4G32610, XRN3, AT3G60150, OFP15, AT5G27510, AT4G01671, AT4G18823, MTR4, AT1G31175, AT5G06490, SLOMO,
AT5G17010, AT1G13670, AT3G29633, MMZ2, AT1G04340, OFP4, AT5G46090, ty2, AT1G33080, PREP2, AT1G61330, MIF3, AT5G19760, AT2G38790, AT3G44380, AT5G18490, AT3G57680, AT5G62750, AT4G38380, TRM25, AT4G07515, PDE337, VIP5, AT4G16195, AT4G01880,
AT5G03700, AT3G23255, PAP20, AT1G51030, DLAH, AT3G48540, AT1G53050, LCR81, AT1G68570, AT2G10970, AT1G67480, AT1G22180, AT5G17270, NRPB4, TRM23, AT1G43690, SKIP2, AT2G27610, LETM2, UBC31, AT2G44370, AT2G47720, AT1G61255, VAMP724, AT2G39000,
GL2, MGDC, AT2G15360, GRP23, XTH29, FEI2, AT2G40745, AT3G17940, AT2G34670, CDKC;1, AT2G10537, AT4G03090, AT4G14420, AT2G24735, TH1, SPC98, HCF208, CSD1, AT2G43250, COS1, AT4G14020, AT5G28960, RAT5, AT2G20722, AT1G23030,
SEN1, AT3G22240, AT2G15770, AT3G01516, AT5G44230, AT5G56530, GLR1.1, AT5G44850, AT1G66173, AT5G60730, RLP48, CYCH;1, PIA1, AT4G16630, AT5G39390, AT2G16620, BRC1, GT72B1, AT1G17410, AT3G12460, AT1G48405, MES18, SNF4, AT2G04395, TIFY8,
CLE3, AT5G62110, MKK6, AT2G32487, AT1G44920, AT5G62830, TRI, AT4G07950, AT4G13550, AT5G61630, AT4G17690, SHT, AT1G31310, AT5G12930, AT5G40030, AT1G61170, RWA3, DMS11, AT1G01840, LSM3B, AT1G52700, AT2G47710, AT5G53451, AT5G60720, AT5G54410,
CYP71B2, AT4G25390, VPS35C, emb2394, AT2G42470, AT1G63560, FIM5, AT4G36945, ZIP7, AT3G26760, AT4G24920, AT5G25590, CYP81D11, AT1G34392, AT1G64563, HB-3, AT5G56460, AT3G43583, SOB3, AT1G55440, UBP1A, CYP71A15, AT2G19790, AT5G23910, AT3G19910,
AT1G05291, AT4G35210, AT4G02480, AT1G66320, AT1G57830, U3B, AT5G65040, AT4G23000, VAMP713, MIR418, PP2-B13, DCL4, TET14, SRO3, TBL41, AT1G36070, NSP3, AFP3, MAF4, AT4G22610, AT5G03030, AT4G24275, RABA2b, WIH1, AT1G44191,
TUB1, AT2G44290, ckl12, AT3G20680, AT5G11600, AT5G55050, AT2G11910, TBL34, AT5G43695, AT1G61600, CYP714A1, AT1G48598, AT1G62840, AT1G19840, AT3G09160, AT4G25780, AT3G08943, ckl5, FD, CLE1, Plsp2A, UBC28, HCS1, LBD39, AT5G57640,
SDN1, ATSIK, AT1G67328, MTK, AT5G64850, AT1G05340, AT3G55720, AGP12, AT3G21690, AT4G03370, DHNAT2, GAMMA-VPE, AT5G20610, AT3G51670, HTB2, AT5G61830, ACD11, AT1G01355, AT4G16610, OFP18, AT5G57510, AT5G03610, ESE1, AT3G52710, AT2G41451,
LCR42, AT2G28870, NRPD2A, ECA2, AT1G75160, AT1G36350, HST, AT1G49790, PIP3, AT1G76140, AT1G13520, NIMIN1, AT4G12150, AT4G15470, ABCG39, IMD1, scpl39, AT4G14160, PK3, AT5G37030, PP2-A1, AT4G03580, RAP2.4, AT5G43190, AT3G59080,
MEE55, NAPRT1, AT4G17430, AT3G07890, GolS7, AT4G04990, RCF3, AT1G69252, AT5G52610, AT3G32980, OFP6, AT3G52605, GRF13, FRB1, AT5G26692, AT4G36791, AT4G10150, SCAMP3, AT1G62530, AT5G26770, AT5G28295, AT1G50660, AT4G21895, APT2, AT3G48020,
AT5G22430, AT1G52190, CNGC12, CCP2, SPL11, AT1G29952, AT5G23650, AT4G30250, AT4G18580, AT5G41900, AT5G23370, AT1G06070, TLP1, SFR2, AT1G32920, NAC13, AT5G43920, AT1G62350, PLDBETA2, AT1G26790, MBR2, UNE15, TPR7, COQ3, PARC6,
AT1G05020, GolS4, AT3G27970, AT4G11040, IQD27, AT1G78400, AT1G52342, AT1G07135, AT4G29420, AT5G11930, AT2G16015, TOPP3, CYCA1;1, AT3G24330, AT5G46770, mtLPD1, IQD24, AT4G20230, AT3G21390, AT3G14540, AT3G12170, AT5G14120, HAI2, AT2G29910, SLAH4,
ROT3, AT4G10080, CTEXP, AT1G04171, MAN1, RPE, AT3G18700, MUR1, AT1G26795, AT5G25310, AT3G57010, AT5G33330, AT1G18830, AT5G61140, AT2G17170, RBP47B, TERT, GSH1, AT4G16460, AT1G31430, AT5G64130, AT5G58900, AT2G27228, RING1B, AT5G38100,
AT4G23840, AT5G25010, AT5G36130, AT1G63220, LRL3, RHS17, RSH4, COX10, AT3G10195, AT2G10930, AT2G10921, CAF1a, AT5G04970, AT5G54540, AT2G40570, AT1G09650, AT5G46070, AT2G25355, PAKRP1, AT2G05590, SAUR75, VIM1, SK20, GAD, AT1G74010,
SAP7, WCRKC1, AT1G70220, UTR3, MBD7, EMB2752, AT1G07940, ALY3, AT1G09230, APC10, PAB8, LCR59, PCFS4, AT2G15910, AT5G44770, FMO GS-OX1, AT2G36180, AT5G18475, emb1345, AT1G48550, AT1G34520, AT1G73020, AT5G24210, AT1G10790, AT5G27930,
AT5G38700, Lhca5, AT1G52540, AT2G24950, AT1G22470, MIR169e, SVR1, AT2G19320, AT2G15220, PBP1, AT4G26920, AT3G01331, AT3G10200, AT3G43180, ABF1, AT1G31772, AO1, HDG10, AT1G46912, AT2G36110, HSFA2, AT5G16070, IRE1A, ROPGEF5, AT2G04031,
AT2G21440, LPLAT2, ZIP2, SNRNP-G, AT4G08691, AT5G03110, AT4G32120, AT5G25360, OTP51, GDU2, SGR2, CYP71B17, ABCG31, AT5G47050, FUS12, AT5G41760, AT5G65500, AT5G11640, AT3G27470, AT4G14530, AT3G15720, cpHsc70-2, NGA1, AT5G20200, AT2G24830,
AT1G48770, SOS1, AT2G25650, AT1G33050, AT4G13040, LpxD1, KLCR3, AT1G20691, TAAC, MLO8, RBCS2B, RSZ21, AT4G22390, BSL3, TSF, Phox3, MGT4, ABCG18, AT5G46190, CNGC6, AT3G49830, AT3G56540, AT3G04250, AT5G39630, AT1G73325,
AT2G05830, AT4G00955, AZI1, BBX8, AT1G41920, AT1G57760, DXR, CID4, AT3G59850, WEE1, AT5G55131, AT4G14358, AT1G76705, AT5G62610, NTMC2T5.1, AT4G29640, AT5G22390, CYP81F3, UVR8, AT1G32700, AT1G18770, AT4G13710, AT2G40233, MKK4, ARI9,
WDL1, AT4G16695, AT3G60260, AT2G13630, AT1G29310, AT2G39130, AT5G48310, LCR34, IKU1, AT1G48730, HISN5B, SDS, DR4, AT5G21070, PHR1, SRS5, ERH3, AT1G25472, HBT, MTPA1, AT1G56380, AUG2, AT2G23148, AT1G09440, ROT4,
RCA, AT5G53800, AT3G13690, AT5G13810, AT5G43670, AT4G28180, LAC11, AT2G44250, GER1, AT2G21188, AT5G41420, AT5G63350, AT1G23790, AT2G19440, EMB2756, AT3G62430, AFB4, AT2G05310, DGK5, AT3G11680, AT3G45570, AT1G50630, AT2G37420, AT2G18810, PUM4,
AT4G19380, SCL30A, AT5G06970, MCT1, ELF5A-1, CHR5, SUVH9, AT1G04390, UGD3, AT3G55677, AT4G15140, SWEET1, GA1, AT5G48060, ALDH3H1, GRF1, AT5G41970, AT4G19940, AT4G28920, AT5G13600, AT4G32440, AT1G26400, AT1G07700, NGA4, AT1G27090,
ACI1, HO4, AT3G21465, AT2G38995, AT5G28740, AT1G56520, AT1G61688, LSU2, AT1G19980, ABCB18, AT3G49210, TOP1BETA, AT1G08310, FUT11, AT1G01630, AT4G08230, SPS1, AT1G73570, AT3G42725, EXO70F1, PFK6, AT2G16505, FRS2, AT1G57775, AT1G73120,
AT5G53790, GCP4, AT1G17744, AT5G46910, DEG1, AT5G66560, AT3G55190, AT4G09640, AT4G05460, MIPS1, AT3G30280, AT1G69572, NPQ6, AT4G21770, AT5G03180, RALFL29, AT2G19400, AT5G16880, BPM6, AT5G23160, AT1G62085, AT5G19172, AT3G27630, PAH1, AT1G23300,
AT5G46500, PIP1C, NFU2, AT4G36550, AT3G13660, MSL9, SCAMP4, AT5G18990, AT3G49040, AT5G24320, AT4G19130, KEA5, PP2-B4, AT3G21755, AT1G62770, HDA6, HCF164, AT3G25013, AT5G52720, AT1G18540, AT3G09060, CRK6, AT5G19430, AT5G38460, AT4G09649,
ROP10, GMD1, GH9B17, ACL5, AT1G45332, APK3, AT1G56420, AT5G22070, TLP10, WES1, AT1G29540, PTR6, AT2G42080, AT5G20600, AT3G22530, AT2G27930, PGSIP8, CYP702A3, TRX3, AT1G71940, ELM1, LURE1.1, SMO2-1, RAN-1, AT2G30820,
AT1G61400, AT3G13277, AT5G35698, AT1G77400, AT3G05000, XTH25, SVP, AT5G40060, AT1G23170, CYP86A8, RLP1, AT2G04620, AT1G51380, EMB2656, AT4G19140, SRF2, LYM2, RAP2.1, AT3G15890, UBP4, AT5G50460, AT4G02715, CAX2, AT5G39640, AT1G58070,
AT1G69610, KU70, CYP81G1, AT5G32460, CcdA, AT2G19290, AT1G47340, AT5G51105, SPR1, MES1, PLP3a, AT3G15960, AT1G14190, AT4G37880, AT1G20735, AT5G15420, AT5G35570, AT5G51400, DEG13, ADF5, AT1G67160, AT3G55410, AT5G38370, AT4G13160, AT4G06676,
AT5G45620, AT1G28650, CAD1, AT2G05320, ADT5, COV1, AT2G10550, BSL2, AT1G29951, AT4G29930, AT3G49540, AT5G57785, GSL12, TOPP7, CLPB2, SUS4, AT4G30020, XRI1, CYP81D1, SOS5, AT5G40710, CYCD4;1, AT3G57400, AT1G50350, AT1G52950,
ATB' ALPHA, DIT2.1, CYP71A23, ICK6, AT4G25170, MEE9, EDA5, NAC062, LURE1.5, AT3G46220, AT3G47530, AT4G16200, PDE135, AT1G74780, CYP710A4, AT3G17830, TRP1, AT5G38490, WRKY71, FTSH1, AT3G15585, LHCB2.2, ACS7, AT5G66816, MYB120,
BGLU4, AT1G03810, DREB1A, MYB77, AT1G23270, AT5G41300, AT3G49650, GGPS3, IND, DUR3, AT1G58280, NEET, ABCB19, AT5G25050, AT4G27020, AT1G48900, CIPK18, AT2G25770, SR1, AGP5, iqd17, BGLU1, CLV2, MYB12, AT5G27495,
C/VIF2, NIT3, NUB1, PAP18, AT3G45580, AT4G00880, AILP1, AT4G30230, AT3G53310, AT4G38092, RD21A, AT1G02620, AT3G62735, SEC3B, KNAT7, BMY3, DGK7, AT1G24430, AT3G49790, HXK3, AT2G21725, AT1G52070, AIR9, MES9, AT5G10695,
AT1G12530, AT1G07970, TOM20-3, AT5G18350, AT1G53290, CHX15, CUC2, BAM4, AT5G11412, AT1G70080, AT1G43000, KT5, AT1G17255, AT4G38200, CBP60G, AT1G20132, HMA5, AT1G14518, AT3G28670, AT1G54020, AT3G12915, AT5G44400, CYP83A1, AT2G30620, AT5G25490,
AT3G46730, AT3G56085, AT4G26350, MED10A, AT3G44570, AT5G36300, UNE18, AT3G57280, FDM1, AT4G30680, AT3G27473, AT1G30820, LCBK1, AT2G12945, NTL8, PSK4, AT4G18670, AT2G18090, AT1G32090, AT2G14850, AT5G39490, AT1G34160, AT5G24430, AT1G19200, PSK6,
XI-I, AT1G15730, LBD15, AT5G02350, CYP86C2, AT5G22791, CYP735A2, AT5G06180, PAA2, AT1G68500, SCRL21, AT3G11000, AT1G32280, FMO GS-OX5, AT2G01410, AT1G35210, AT3G46680, AT3G62890, PUX2, PSRP6, CYCB2;2, HDG8, AT2G15590, SUN2, AT4G16430,
HTA8, AT5G26810, PROPEP6, PDF1.2, ISPF, UCC3, HSP101, sks13, AT2G34110, AT4G05140, SETH3, SPL2, MSRB8, AT5G54220, MLO1, AT5G08680, AT5G13830, AT5G04840, AT5G54569, PKP-ALPHA, TOPII, CAND1, AT5G66890, AT2G44940, AT1G49000,
PNC2, AT4G34588, AT2G25350, THI2.2, IREG1, AT1G30550, AT1G36622, AT2G20070, AT1G47480, SWI2, TIP, AT1G07175, CSTF77, TOC120, SSP4, AT3G22440, AT3G15358, AT2G17850, AT1G50340, AT1G45000, AT1G68238, AT1G10652, AT3G26340, SIRB, AT1G65850,
KNAT3, AT1G55380, CDR1, WRKY9, AT5G44520, AT1G35435, AT1G19115, AT2G25480, AT2G27320, PLDEPSILON, AT3G55820, AT5G09540, AT3G27590, WR3, GPK1, AT1G53635, PTR1, MOS11, AT2G29920, AT5G40645, AT2G25330, AT3G05935, AT1G67540, EMB2729, AT2G46380,
AT3G22410, AT5G02615, MYB78, AT1G02965, AT3G05725, CKX7, AT2G04230, AT3G24120, TPS3, AT5G43401, ATS1, AT5G37010, AT4G33040, CYP97B3, AT5G45745, AT4G13970, AT1G13390, MYB23, CEL5, GAMT2, AT2G39851, AT2G06090, CKB2, FAB1A, BAS1,
AT5G19175, AT1G21000, AT5G54050, MYB104, bZIP2, AT3G54040, AT1G63055, AT5G44450, AT4G29440, AT4G39830, AT1G62981, AT5G40050, BGLU46, APS1, AT1G61640, AT5G09755, AT3G18250, AT1G11640, AT3G21960, AT1G47980, EB1B, AT3G45673, BCA6, AT3G23605, ARF4,
AT2G41000, AT1G18390, SKP1, AT3G48940, TET5, CCR1, PSAL, AT4G36590, CYSD2, SAP10, AT2G14510, AT1G67120, AT4G21300, AT1G31258, CPK27, scpl20, AT2G36670, AT3G26560, LHCA4, DIS2, AT4G08263, COBL10, AT1G01830, AT1G79130, WOX11,
AT3G26730, AT1G34420, AT2G15950, AT3G61610, AT5G17980, AT5G13250, AT5G44820, AT2G21340, AT1G72840, LAG1, SMO1-2, ABCB29, AT1G52820, AT3G62060, NAC048, AT1G61890, Phox4, AT3G49220, AT1G47920, AT4G08170, G3Pp5, AT1G59535, GLU2, ENODL12, AT5G66535,
PCB2, AT3G18460, AT5G52495, AT4G06639, AT2G23755, IPK1, RHD2, AT3G28243, AT1G65870, LCR11, AT4G32640, NST1, AT1G55790, AT2G14440, AT1G56415, AT4G40080, AT2G27340, AT3G45800, PUP4, AT3G17950, AT3G01710, AT1G29840, AT3G06330, AT3G14820, MIR868,
AT4G08028, AT1G53039, AT5G01570, BST1, AT5G28400, MYB118, MYB105, AT3G46990, AT5G47710, CYP702A2, AT4G36635, AT5G01250, ATLP-1, AT5G13130, AT2G34320, ABCB6, AT3G07870, AT5G60670, AT2G46493, AT3G53770, ARFA1D, AT1G24485, AT3G03000, ZFP7, AT4G01670,
AT2G20030, MAP65-9, AT1G53610, AT3G59170, AT4G16000, AT5G46460, ZAP1, BETAG4, ACX5, AT1G17970, AT5G49640, AT1G11390, GRIK1, MIRO3, AT2G18840, PUM6, AT3G26720, AT3G52790, AT5G38010, AT1G03743, AT1G50760, AT5G47620, AT1G05150, LOS2, AT5G25840,
AT4G19645, SYP123, AT5G44860, ABCI12, BBX16, ATTPS6, SAP, AT3G47150, AT4G28706, RSH1, PLDP1, AT1G50590, RER1B, AT5G06043, AT1G75590, AT1G30814, AT1G53550, AT4G31408, AT2G29360, AT5G62440, AT5G25420, AT5G38210, AT5G63620, AT4G02660, AT1G08220,
GAMMA-ADAPTIN 1, ZPR2, NRT2.7, AT5G64816, AT3G04850, RR17, FQR1, AT5G53710, NAKR3, ATN, AT1G14810, AT2G33710, TBL15, NRPE3B, AT4G01897, AT1G18810, AT1G28390, AT2G19880, AT4G09620, AT1G10717, AT1G72740, DEAR3, RGP2, NF-YB12, ILL6,
AT3G49410, ROP9, RIC7, UBC13, LPP3, AT5G49448, AT3G43120, URE, AT1G26620, AT5G01750, AT5G15430, AT5G08670, TAA1, AT5G59470, AT5G20030, AT2G32280, AT2G23910, AT1G75891, GUN5, ILP1, VIM3, GATA3, AT4G02733, AT4G03450, AT1G72140,
AT1G52050, AT2G16890, AT5G26270, UMAMIT29, AT3G46960, AT5G47510, AT2G11462, AT4G29600, SWEETIE, AT5G45475, GSTU16, AT2G30160, AT2G43550, DER2.1, AT3G61200, ATG8B, CAMBP25, SDF2, GORK, CYP78A9, DRNL, AT2G04925, AT5G65100, AT3G20030, FLS5,
AT3G49230, SAM-2, AT5G56160, AT2G16230, APT3, POK1, bZIP70, AT1G04040, AT5G40790, RAD9, AT1G70518, AT5G10770, ATG18H, AT1G72130, KAS III, CYP76G1, AT3G20155, AT4G38090, scpl31, AT3G15680, AT1G51200, DET3, AT5G17610, AT3G01324, AT5G18710,
AT2G14910, GAPC1, SQP1, MAP65-1, TOPP5, AT1G52560, AT4G32290, AT5G42930, AT2G20616, AT5G54720, MSRB9, AT5G20400, AT2G23690, AAP7, AT1G58460, AT3G15530, AT1G66830, AT2G32030, AT3G45243, ARFB1B, AT3G51020, AT1G31510, AT3G25640, AT4G19930, AT5G25950,
ATPMEPCRC, AT1G11990, AHP2, CYTC-2, CLL2, AT5G64342, bZIP23, SHM6, MRH1, AT2G18940, AT5G38005, OSB3, AT4G13320, sks3, AT4G07965, CDT1, AT5G38690, AT2G40500, GLR3.4, OBE2, AT2G33780, AT5G15120, AT3G18410, ATLIG4, AT5G37160,
AT2G18490, AT1G68490, GTE4, AT2G46550, AT5G28288, CYP71B6, CIB22, AT4G29770, AT1G11780, AT5G27760, EDA34, AT1G75170, AT2G18465, AT2G07521, AT1G28090, AT2G26730, AT1G12020, AT5G09462, WRKY55, AT1G56290, AT5G14790, AT3G20450, AT5G01170, AT1G48200, AT3G29110,
PHT2;1, AT3G16590, AT1G64300, AT2G42460, ANN6, AT5G34908, LCR73, sks7, PP2-B14, H2AXA, AT5G08580, CB5LP, AT2G33640, ETFBETA, CYP705A4, AT5G38610, AT5G18230, AT3G06390, PAP15, AT1G61960, BLH4, AT5G48590, AT4G31270, ACA8, AT5G19130,
3BETAHSD/D2, AT2G16710, AT2G22520, PKL, WRKY56, AT1G73430, GSTU23, AT5G45740, AT2G29220, AT1G01300, CSLA01, AT4G10130, CLO4, LHW, IMB1, AT4G15810, AT3G45220, AT4G21216, AT4G00420, RAB28, AGP31, IMPA-7, AT4G29570, AT1G06610, PCR2,
AT3G01300, ACHT2, AT1G21920, AT5G65685, AT3G24100, AT3G49310, AT3G50200, MIR775, WAT1, MEF22, PP2-A13, TCP8, HEXO3, AT3G42950, AT1G34575, AT2G15128, MLO14, AT3G58760, AT5G46100, VPS34, RTFL16, CYP718, AT2G17830, AT1G29080, MLP423,
AT5G65840, DABB1, AT1G29870, AT1G52860, AT1G52565, TET3, ATPI4K ALPHA, CDS1, AT1G60080, KP1, AT1G66720, WRKY60, AT1G48970, AT2G01440, AT3G06090, AT4G00920, AT2G15340, CYP86C3, AT5G43490, AT5G39120, AT1G75370, AT1G63530, MDH, ZFN1, AT3G44171,
MEKK1, AT3G15490, MCM2, AT5G22355, OFP17, AT4G08240, AT1G76070, EIF3A, BAM1, VGDH1, ATG6, AT5G43620, SDH2-2, AT3G48640, AT4G26710, AT1G20360, AT5G25970, BHLH101, ARGAH1, AT3G44100, AT1G26920, AT1G25530, RHA1A, AT3G57020, AHG1,
AT2G36950, AT3G10310, AT3G19515, CARB, AIRP1, AT2G04790, WPP2, RPN1A, AT5G06370, AT1G62970, PIT1, CHIA, INVH, ASF1B, ACA.l, CRF7, AT1G22600, AT1G20370, AT1G50690, AT4G01990, IBH1, AT3G44080, RUS5, AT5G40970, AT4G21700,
TPPB, AT1G26680, AT5G46650, PLPB, AT3G19508, AT5G23400, AT5G64460, MIR169g, AT1G70750, AT5G25790, HYH, GAE4, AT5G12320, AT4G11950, AT1G10490, MYB70, AT3G24465, AT5G50170, LOH2, AT1G27530, CYP708A1, AT4G03635, SPIK, CYP72A9, AT1G19040,
AT5G12260, VLN4, AT4G22980, NRT1.6, AT5G59350, AT4G14105, NHX5, AT1G23970, AT1G47740, AT4G22785, AT1G12310, AT3G59540, FTSH8, AT5G63190, AGL26, ERF1-2, GH9B6, AT5G38180, AT1G34340, GLK2, Cpn60beta4, AT1G11145, AT1G75150, AT5G28500, AT5G51470,
AT3G07830, AT1G55265, SRT1, THO1, AT5G27880, AT1G44130, AT4G40011, AT5G20790, AT4G13575, AT3G10760, PREP1, SIP1A, AT5G43450, AT3G19610, AT4G27450, GRL, AT5G65610, UPS5, AT3G55252, AT4G32530, UPI, AT5G60460, GulLO7, PRA7, AT2G41190,
AT1G45010, AT3G22104, AT3G63450, GR-RBP3, TAR2, AT4G37520, AT2G11005, GDI2, PGSIP5, EMB2271, SMT2, AT1G32290, CDT1A, AT4G21570, CYP72A10, AT5G23405, PSY1, AT2G26865, RHA3B, AP1, AT1G52420, AT5G44710, ARFB1A, DL1E, SCRL17,
AT3G26561, MLS, AT2G22720, AT1G02540, AT1G70420, AT4G15955, BUB3.1, AGL31, AT5G16120, AT1G22120, AT1G78820, SDH4, AT4G32000, AT2G23321, MLP34, AT2G23540, ATSMC2, AT4G14900, AT1G14640, AT5G63087, ZCF125, AT4G24630, AT1G11660, AT2G16490, AT5G15080,
AT1G33102, AT5G25510, AT1G10390, AT1G06860, CLT3, AT4G31980, TOR, AIL6, AT3G22710, OST1, TRXF2, AT4G00810, TRFL4, MIR830, PRA1.B2, AT1G69340, AT1G60410, OCT4, AT2G23530, AT1G60740, AT1G79210, AT5G37650, AT2G41120, GSL8, AT5G35090,
AT5G25422, AUD1, AT4G13530, AT1G48820, AT2G32885, FNR2, AT5G52850, AT1G48560, AT5G44000, RPN1B, cPT8, SERAT2;1, AT5G12350, SPDS3, DFL1, LON2, AT5G57410, CNGC19, LHCB2.1, AT5G44375, AT1G59800, RBL7, AT2G21190, AT5G25425, PLDGAMMA1,
AT5G23035, MYB94, CRK11, AT3G46050, AT2G10965, SLO2, AT3G47020, SWEET8, AT1G80220, AT4G23110, AT3G03060, JAL22, AT2G16016, PSBQ-2, AT2G47870, AT4G10330, FAH2, AT1G71950, SQN, TFL2, AT1G75620, AT2G33510, AT4G22820, AT5G25800, AT5G65170,
AT1G05450, PEI1, AT5G41170, ABCG9, AT5G12950, XTH30, AT1G09470, CZF1, AT1G31940, AT2G24290, BON3, AT1G54420, MEE8, GEK1, AT2G16040, XT1, AT2G46150, AT1G65820, SWEET3, AT1G01980, RVE1, AT3G23850, AT1G23770, AT3G50020, AT1G03210,
SDG25, AT1G67350, NET1D, AT3G07380, AT3G27990, AT5G55856, PFD5, AT4G16790, AT5G60530, AT4G18501, AT3G26100, AT1G49570, AT2G32210, CIPK5, ASD2, AT5G11020, UBC25, PI4K GAMMA 7, AT1G43900, AT4G29590, MPK6, AT1G73510, AT5G40545, CID8, pBRP2,
AT5G37520, CSN5B, AT4G16230, AT2G14860, AT2G24170, NAC100, MPB2C, AT3G55580, AT1G65920, AT1G73130, AT3G45850, AT5G15340, AT3G06145, AT2G18560, AT1G21651, AT4G36610, RAP, AT1G35614, AT5G26970, SKD1, AT5G46820, AT2G18140, ARFC1, AT4G39600, AT1G14940,
AT2G26790, UEV1D-4, SMC5, AT2G25740, LCR43, AT4G13730, ATSERAT3;1, NIC3, AT1G57720, POK2, UGT71B5, iqd8, AT4G28480, AT3G07030, AT3G29060, AT5G07322, AT2G32310, AT1G73610, GRP2B, AT4G26470, AT5G27440, GalAK, RBOH F, AT5G54400, cPT1,
AT5G49120, AT4G18425, AT3G27906, ABCG32, PEN1, AT1G13370, PYE, IBS1, AT3G57630, AT5G11425, AT1G21528, AT4G10507, AT5G52140, AT1G50980, AT1G43010, VPS54, UGT73B2, AT4G35610, FAS2, AT3G54930, AT5G28910, AT4G36580, AT1G48950, AT4G20480, LFR,
TBL38, AT3G51642, AT5G53940, GLP7, NSP4, HMG, AT4G30400, AT5G28220, KCR2, AT5G35732, PP2C5, AT4G15750, AT5G28491, SHB1, AT4G29750, KDR, RBL4, AT1G65250, AT1G75000, AT3G47295, AT3G16990, CHX24, AT1G55270, BGLU3, AT5G44283,
AT1G61840, RMF, AT1G66540, AT1G76870, PFN2, SRFR1, AT1G60610, MIA40, TPS2, AT5G10420, AT5G04670, PIP2E, AT2G06000, AT1G50880, AT3G25260, AT4G02340, AT1G21327, ACX2, PAPP2C, AT3G13910, ELF4-L2, HSD6, ATML1, CTF2B, SAR2,
AT5G65575, AT1G52343, AT3G13404, AT5G48430, AT5G26760, AT3G62200, REF6, AT2G46780, AT5G58390, AT5G60966, CDPK1, AT4G11290, GTE6, AT3G57310, PLE, AT1G19025, APX3, AT4G23500, AT5G44973, AT1G34750, MYB2, RGTB1, NLM1, AT5G22960, AT5G25820,
PLC8, ATK4, RLP25, ATCHX1, AT5G42010, SPL5, AT1G72760, AT1G29100, AT3G45320, AT5G18900, PRR9, AT5G10160, AT5G39090, AT1G13630, AT2G14160, AT4G36500, AT5G07020, AT4G15060, AT5G48020, AT4G17590, AT5G56975, AT3G08947, AT1G44941, AT5G58830, PnsB3,
AT2G16580, AT1G32910, AT5G18720, AT3G52570, AT1G74630, AT5G46840, AT1G34070, AT2G16030, FKBP13, AT3G51210, SYP31, NHD1, MEE13, CCR3, AT2G27980, AT3G45525, AT4G08593, CIPK12, AT1G72340, AT4G27930, BBM, CRR28, AT3G13560, LOX3, AT3G24530,
AT4G25160, AT5G45240, AT4G11970, AT5G17570, AT1G21140, CYP707A2, AT4G28930, AT4G18460, NF-YC5, NPG1, AT5G24040, EMB3011, ABCB27, AT2G32160, AT3G06240, LTPG1, BBX21, RALFL20, UBP23, AGL61, TAS3, CNGC3, AT2G24030, NSH5, AT2G34620,
AT2G16881, AT5G07030, IQD16, TRM28, AT5G18085, AT3G61080, AT5G53720, AT1G62421, PFA-DSP1, AT1G74070, WOL, TPPD, AT2G34950, AT3G04000, AT1G20640, AT1G75070, CLE13, AT1G50220, AT3G19900, CPFTSY, AT3G45620, AT5G41390, ROPGEF1, AT1G56233, AT3G23530,
AT5G59140, LCR1, AT1G47915, LBD5, ERD4, AT1G22010, AT5G66420, TBL4, AT3G43240, NDA1, AT3G30841, AT2G36325, GAMMA CAL1, AT2G40770, AT3G26950, KCS4, CYP708A3, AT1G07690, CP31B, EXT6, AT1G49010, AT5G12450, PME44, ATS2, AT3G60790
